GO term: intracellular sodium ion homeostasis
Species: Arabidopsis thaliana
Database: Gene Ontology annotations
Description: A homeostatic process involved in the maintenance of a steady state level of sodium ions within a cell.
Identifier: GO:0006883
Synonyms: cellular sodium ion homeostasis
Parent terms: is a intracellular monoatomic cation homeostasis; is a sodium ion homeostasis
Aspect: biological process
Evidence codes: IMP mutant phenotype

Genes annotated directly (3):
- AT1G78310 (VQ motif-containing protein): involved in, IMP PMID:23451802
- GLUR2 (glutamate receptor 2): acts upstream of or within, IMP PMID:11158446
- TIL (temperature-induced lipocalin): involved in, IMP PMID:24028869
